RNA metabolic process
Escherichia coli K-12, Gene Ontology annotations

The cellular chemical reactions and pathways involving RNA, ribonucleic acid, one of the two main type of nucleic acid, consisting of a long, unbranched macromolecule formed from ribonucleotides joined in 3',5'-phosphodiester linkage.

Identifier: GO:0016070
Synonyms: RNA metabolism
Parent terms: is a nucleic acid metabolic process
Child terms with annotated genes: tRNA metabolic process (104); RNA catabolic process (28); RNA modification (98); mRNA metabolic process (20); rRNA metabolic process (48); RNA biosynthetic process (210); RNA repair (4); RNA decapping (5)
Aspect: biological process
Evidence codes: IEA electronic annotation

Genes annotated directly: involved in, IEA (5):
orn, rlmC, symE, rnb, rnr

Further genes annotated to more specific terms (259):
rimO, yfiF, rsmE, cecR, dusC, serS, yeaK, RdsA, rph, dinJ, tadA, trpS, nudC, rnhA, mnmG, rlmE, truD, rlmN, rpoD, hchA, rnc, pphB, rlmJ, dtd, priA,
rsmF, queD, ydeO, priC, pheT, yphH, hisS, relE, apaH, queA, lexA, tsaC, rluF, truA, ycjW, yfjP, trhO, rpoB, ybeY, ihfB, rhaR, rlmH, tgt, yoeB, puuR,
folE, rlmB, tcdA, rsmD, hipB, tmcA, ihfA, iscS, ybaK, gltX, rbfA, paaX, yeiE, rluE, rsmH, csdE, rlmD, rsmB, rep, chpB, tusB, gyrB, gcvR, mnmA, selA,
truB, yfhL, rpoH, truC, dnaG, yqgF, abgR, greB, rsmI, glnS, queF, rbn, ygfZ, rcsA, rlmM, yfiC, tsaB, nusB, pheS, rpoE, aspS, lysS, tyrS, hicA, mazF,
rlmL, rlmF, flhD, miaB, asnS, rluA, pgrR, trmD, pepA, cysS, rtcB, yjtD, yhbY, fis, rppH, yicC, epmA, galR, cca, dhaR, leuS, glyQ, rnd, ascG, selU,
rpsL, hrpA, caiF, hupB, trhP, trmH, rcsB, rfaH, glrR, ttcA, uidR, rlmA, priB, yafQ, flhC, cmoA, aaeR, metG, rhlB, thrS, rimJ, cueR, deaD, greA, rnpA,
lrhA, csrA, rsmA, gadW, queC, mnmC, rpoS, ykfA, nanR, rnk, yidZ, thiI, mprA, queE, yeiL, rraB, cmoB, lysU, gadX, hfq, miaA, rpoN, tapT, uxuR, fliA,
tusD, hupA, rpoZ, eno, dcuR, rna, psuG, mnmE, rnlA, lsrR, valS, cysB, rlmI, dicA, argS, rcdA, tusC, nusG, dnaC, selD, zntR, tusE, dusA, arsR, casE,
dnaB, ulaR, cmoM, pphA, hyfR, qseB, gyrA, rsmG, tsaD, rluC, rnm, rho, rluB, rlmG, rtcA, rimM, rluD, pcnB, gluQ, alaS, fhlA, tusA, rsmJ, trmO, fmt,
crp, zur, trmA, mlc, rne, tilS, rsuA, glyS, queG, pnp, rpoA, yhaV, tsaE, proS, rlhA, alkB, rnt, rng, gcvA, bolA, dusB, trmL, dnaT, rnhB, ileS,
fecI, csrD, kptA, rpoC, nusA, trmJ, trmB, rsmC, relB
